Gene list: arf1
Organism: Homo sapiens
Source: Harmonizome dataset GeneRIF Biological Term Annotations
Set type: biological term
Association: gene-biological term associations from literature-supported statements describing functions of genes
Measurement: association by literature curation
ADP-ribosylation factor 1. ADP-ribosylation factor 1 (ARF1) is a member of the human ARF gene family. The family members encode small guanine nucleotide-binding proteins that stimulate the ADP-ribosyltransferase activity of cholera toxin and play a role in vesicular trafficking as activators of phospholipase D. The gene products, including 6 ARF proteins and 11 ARF-like proteins, constitute a family of the RAS superfamily. The ARF proteins are categorized as class I (ARF1, ARF2 and ARF3), class II (ARF4 and ARF5) and class III (ARF6), and members of each class share a common gene organization. The ARF1 protein is localized to the Golgi apparatus and has a central role in intra-Golgi transport. Multiple alternatively spliced transcript variants encoding the same protein have been found for this gene. [provided by RefSeq, Jul 2008] (NCBI Entrez Gene Database, 375)

Genes (38):
ACAP1, ACAP2, ADRA2B, AGAP1, ARF1, ARF3, ARF4, ARF6, ARFIP2, ARHGAP21, ASAP1, CHRM3, CYFIP1, CYFIP2, CYTH2, EGF, FLT1, GBF1, GOSR2, GRB2, HTR2A, IQSEC3, MAPK1, MAPK3, PI4KA,
PI4KB, PIK3CA, PIK3R1, PKD2, PLEKHA3, PLIN2, PSD, PTP4A3, RAB1B, RAC1, RB1, SHC1, VIM
